microRNA set: NXPE3
Species: Homo sapiens
Database: miEAA, miRTarBase mature

microRNAs (31):
- hsa-miR-1182
- hsa-miR-1229-3p
- hsa-miR-1303
- hsa-miR-146b-3p
- hsa-miR-148b-3p
- hsa-miR-193a-5p
- hsa-miR-196a-5p
- hsa-miR-196b-5p
- hsa-miR-3157-3p
- hsa-miR-3173-5p
- hsa-miR-337-3p
- hsa-miR-367-5p
- hsa-miR-379-3p
- hsa-miR-3927-3p
- hsa-miR-3935
- hsa-miR-411-3p
- hsa-miR-421
- hsa-miR-431-5p
- hsa-miR-4423-5p
- hsa-miR-4463
- hsa-miR-4494
- hsa-miR-4524b-3p
- hsa-miR-4668-3p
- hsa-miR-490-3p
- hsa-miR-649
- hsa-miR-6501-5p
- hsa-miR-6799-3p
- hsa-miR-6831-5p
- hsa-miR-744-3p
- hsa-miR-7976
- hsa-miR-874-3p
